Organism: Homo sapiens
Source: DSigDB
Evidence: approved drug, PubChem bioassay activity

Targets (1):
- MET (MET proto-oncogene, receptor tyrosine kinase): Ki 0.161 uM

Compound: (S)-crizotinib
